Organism: Mus musculus (genes given as human orthologs)
Source: Harmonizome dataset MPO Gene-Phenotype Associations
Set type: phenotype
Association: gene-phenotype associations from phenotyping studies of knockout mice
Measurement: association by various assays depending on phenotype

Genes (7):
- SLITRK1 (SLIT and NTRK like family member 1)
- HNF4G (hepatocyte nuclear factor 4 gamma)
- SLC18A2 (solute carrier family 18 member A2)
- B3GALT2 (beta-1,3-galactosyltransferase 2)
- TNF (tumor necrosis factor)
- TPH2 (tryptophan hydroxylase 2)
- OPRD1 (opioid receptor delta 1)

Set: decreased coping response
reduced ability to respond productively to a stressful situation (Mammalian Phenotype Ontology, MP_0003064)
Link: http://www.informatics.jax.org/searches/Phat.cgi?id=MP:0003064
